microRNA set: TPP1
Species: Homo sapiens
Database: miEAA, NPInter mature

microRNAs (70):
hsa-miR-10b-3p hsa-miR-1184 hsa-miR-1197 hsa-miR-1200 hsa-miR-1202 hsa-miR-1266-5p hsa-miR-1294 hsa-miR-1301-3p hsa-miR-135a-3p hsa-miR-137-3p hsa-miR-138-2-3p hsa-miR-143-3p hsa-miR-148a-3p hsa-miR-15a-3p hsa-miR-191-3p hsa-miR-193a-3p hsa-miR-193b-3p hsa-miR-195-3p hsa-miR-196a-3p hsa-miR-203a-3p hsa-miR-205-3p hsa-miR-2110 hsa-miR-2114-3p hsa-miR-2115-3p hsa-miR-214-3p
hsa-miR-219a-2-3p hsa-miR-224-3p hsa-miR-23a-3p hsa-miR-24-2-5p hsa-miR-296-3p hsa-miR-3127-5p hsa-miR-3148 hsa-miR-3162-5p hsa-miR-3166 hsa-miR-3170 hsa-miR-3173-3p hsa-miR-3187-3p hsa-miR-3199 hsa-miR-339-3p hsa-miR-361-3p hsa-miR-375-3p hsa-miR-382-3p hsa-miR-409-3p hsa-miR-4274 hsa-miR-4288 hsa-miR-4291 hsa-miR-4310 hsa-miR-4312 hsa-miR-492 hsa-miR-500a-3p
hsa-miR-502-3p hsa-miR-521 hsa-miR-542-3p hsa-miR-548q hsa-miR-553 hsa-miR-554 hsa-miR-559 hsa-miR-593-3p hsa-miR-620 hsa-miR-623 hsa-miR-626 hsa-miR-631 hsa-miR-632 hsa-miR-662 hsa-miR-761 hsa-miR-769-3p hsa-miR-877-3p hsa-miR-921 hsa-miR-92a-1-5p hsa-miR-940
